lactate metabolic process
Escherichia coli K-12, Gene Ontology annotations

The chemical reactions and pathways involving lactate, the anion of lactic acid.

Identifier: GO:0006089
Synonyms: 2-hydroxypropanoate metabolic process; 2-hydroxypropanoate metabolism; alpha-hydroxypropionate metabolic process; alpha-hydroxypropionate metabolism; lactate metabolism
Parent terms: is a monocarboxylic acid metabolic process
Child terms with annotated genes: mixed acid fermentation (5); lactate catabolic process (3)
Aspect: biological process
Evidence codes: IDA direct assay; IEA electronic annotation; IMP mutant phenotype

Genes annotated directly (4):
- dld (quinone-dependent D-lactate dehydrogenase): involved in, IEA
- ldhA (D-lactate dehydrogenase): involved in, IDA PMID:4297265
- lldD (L-lactate dehydrogenase): involved in, IMP PMID:8407843; IEA
- ykgF (putative amino acid dehydrogenase with NAD(P)-binding domain and ferridoxin-like domain): involved in, IEA

Further genes annotated to more specific terms (6):
- adhE (fused acetaldehyde-CoA dehydrogenase and Fe-dependent alcohol dehydrogenasealdehyde/alcohol dehydrogenase AdhE)
- dcuC (anaerobic C4-dicarboxylate transporter DcuC)
- focA (formate channel FocA)
- focB (formate channel FocB)
- ydiJ (D-2-hydroxyglutarate dehydrogenase)
- ygcU (putative FAD-containing dehydrogenase)
